Factor: Mysm1 (myb-like, SWIRM and MPN domains 1)
Species: Mus musculus
Database: ChIP-Atlas target genes
Method: ChIP-seq peaks within 1 kb of the transcription start site, averaged over public experiments; at most 1,000 genes are listed

Genes ranked by mean peak score (133):
Npas4, Rpl5, Rps10, Rpl9, Lias, Csnk1d, Rpl26, Rpl37, Ppp2r2a, Rpl31, Eif3d, Prrc2a, Rpl35, Rpl13, Eef1g, Rps3a1, Vstm2l, Rpl35a, Iqcg, Ywhae, E2f3, Rps17, Scrt1, Rpl11, Eif4g3,
Rpl7, Rps7, Rpl7a, Med22, Sphk2, Rpl18, Pum1, Rtbdn, Rpl27, Rpl34-ps1, Rpl34, Xkr7, Rpl36, Rps3, Rps8, Rnps1, Naca, Rpl29, Ddx39b, Rps6, Rpl32, Rps15, Pradc1, Cct7, Rps15a,
Sspn, Asmt, Scgb1b30, Gal3st2c, Npm2, Eef2, Rack1, Rpl7l1, Rps4x, Rps24, Cd300e, Rpl15, Nkiras1, Rpl10a, Glra1, Cct4, Rpl24, Rpl8, Wdr17, Rps14, Rnf220, Mgmt, Rps2, Sf3b3, Cog4,
Prrc2b, Rpl17, Spata31e2, Slc51a, Rpl37a, Rpl23, Snrpb, Gprin1, Rfxap, Gm10634, Cacng2, Tmem236, Rpl41, Gm39773, Vps52, Rps18, Psg23, Rpl6, Dnajb13, Serbp1, Iqsec3, Tube1, Fam229b, Agpat1, Smim13,
Tmprss5, Dysf, Rpl12, Lrsam1, Txn1, Rpl39, Angptl6, Dlgap3, Pex39, Apc2, Ube2e1, Cimip4, Mcts2, Spta1, Hlcs, Eddm13, Vmn2r105, Rpl38, Ino80d, Gm38425, Tmem141, Cmtr1, Slc36a2, Tcea1, Rfpl4b,
Optn, Or10d5j, Atxn2, Ube2i, Rrs1, St6galnac1, Cts8, Irf2
